Organism: Bos taurus
Source: Gene Ontology annotations
Aspect: cellular component
Evidence codes: IEA electronic annotation

Genes annotated directly (1):
- GABBR2: part of, IEA

Further genes annotated to more specific terms (14):
GABRA1, GABRA2, GABRA3, GABRA4, GABRA5, GABRA6, GABRB1, GABRB2, GABRG1, GABRG2, GABRP, GABRQ, GABRR2, GABRR3

GO term: GABA receptor complex
A protein complex which is capable of GABA receptor activity. Upon binding of gamma-aminobutyric acid (GABA) it transmits the signal from one side of the membrane to the other to initiate a change in cell activity. Major inhibitory receptor in vertebrate brain. Also found in other vertebrate tissues, invertebrates and possibly in plants. Effective benzodiazepine receptor.
Identifier: GO:1902710
Synonyms: gamma-aminobutyric acid receptor complex
Parent terms: is a signaling receptor complex
Child terms with annotated genes: GABA-A receptor complex (14); G protein-coupled GABA receptor complex (1)
